# phasmid sheath cell

Organism: Caenorhabditis elegans
Source: Alliance of Genome Resources curated wild-type expression

sheath cell of phasmid sensillum

Genes expressed here (16):
- hmit-1.2 (Proton myo-inositol cotransporter hmit-1.2): (Nematoda Life Stage, in situ reporter) PMID:21679696
- bus-18 (Lysophosphatidylinositol acyltransferase 10): (Nematoda Life Stage, in situ reporter) PMID:19035336
- spig-9 (Minor capsid protein): (Nematoda Life Stage, in situ reporter) PMID:18974354
- F52E1.2 (C-type lectin domain-containing protein): (Nematoda Life Stage, in situ reporter) PMID:21295547
- lin-48 (Transcription factor ovo-like homolog lin-48): (Nematoda Life Stage, in situ reporter) PMID:11532910
- F16F9.3 (EF-hand domain-containing protein): (Nematoda Life Stage, in situ reporter) PMID:18974354
- kcc-3 (Amino acid permease;Potassium/chloride cotransporter 3): (Nematoda Life Stage, in situ reporter) PMID:26463820
- aakg-4 (CBS domain-containing protein): (Nematoda Life Stage, in situ reporter) PMID:24516399
- pros-1 (Homeobox protein prospero homolog 1): (Nematoda Life Stage, in situ reporter) PMID:27402188
- spig-11 (DUF19 domain-containing protein): (Nematoda Life Stage, in situ reporter) PMID:18974354
- fig-1 (C6 domain-containing protein;ShKT domain-containing protein): (Nematoda Life Stage, in situ reporter) PMID:18974354
- hmit-1.3 (Proton myo-inositol cotransporter hmit-1.3): (Nematoda Life Stage, in situ reporter) PMID:21679696
- bgnt-1.1 (I-beta-1,3-N-acetylglucosaminyltransferase): (Nematoda Life Stage, in situ reporter) PMID:27508411
- F11C7.2 (ShKT domain-containing protein): (Nematoda Life Stage, in situ reporter) PMID:18974354
- aak-2 (5'-AMP-activated protein kinase catalytic subunit alpha-2): (Nematoda Life Stage, in situ reporter) PMID:24516399
- aakg-5 (CBS domain-containing protein): (Nematoda Life Stage, in situ reporter) PMID:24516399

Further genes annotated to more specific terms (16):
unc-73, cog-1, sma-1, unc-9, nas-31, nas-11, unc-71, daf-14, trak-1, inx-9, igcm-1, ztf-16, ced-7, toh-1, daf-6, inx-13

Identifier: WBbt:0006755
Parent terms: is a neuronal sheath cell
Child terms with annotated genes: PHshR (16); PHshL (16)
